# PMC8528285-pbio.3001085.s010.xlsx-Fig S8E-GENE LIST UPLOADED TO ENRICHR MNT KO 3T3 ONLY 2084 GENES MNT

Organism: Homo sapiens
Source: Enrichr library Rummagene transcription factors
Set type: gene sets mined from supplementary tables of open-access papers
Resource: https://rummagene.com/

Genes (1965):
TRIM59, ARHGAP23, GUCY2D, TMEM202, G6PC2, CALCOCO2, VSTM4, TJP2, YPEL5, PER1, COL14A1, EXOC3L1, UBA5, PARG, NPAS2, POM121, UXS1, DNAJB12, HIGD2A, CTNNBL1, LOXHD1, PRDX6, HDLBP, FAM3D, YTHDC1,
ATP13A5, LIFR, CDK5R1, LRP4, RPL19, MOB3B, MRPL52, VSX1, PHOSPHO1, NACC2, TRPM7, SGCZ, ZBTB34, TRPS1, NOVA2, SH3BGR, GLIS3, BID, BRF1, ZNF106, OLFML2A, ZC3H3, TMEM14DP, MYCBP2, MMP9,
PRICKLE2, CRYZ, NTNG1, BSDC1, C1GALT1C1, PGM5, LPXN, ST3GAL5, PRKAG2, RXRB, HTATIP2, CMTM4, LINC02210-CRHR1, PAK2, SGCA, NAV1, CACNG2, RAB28, TRIM47, MYH2, JAK3, MICU2, PURB, PPP2R5E, EML4,
TMEM26, HNRNPA1L3, FOXL1, WDR83, BORCS8-MEF2B, LCT, KLHDC7A, PDE6D, ARHGAP44, ULBP1, NMD3, MALSU1, PRDM8, DEK, POU6F1, TMEM87A, ABHD11, KCNA6, ARHGAP19, AGO3, TNRC6B, TRMU, ATP6V0E2, ZBTB37, ANKRD33B,
HIVEP3, ABCB10, TMSB10, TLX2, HGSNAT, TRIM67, SLC38A9, CPEB1, PTX3, GPD2, ARL6IP6, TAMALIN, CDYL, PRKCZ, CMIP, WDR70, CNNM2, RBPMS, CNKSR2, CRTAC1, METTL15P1, TEX2, SLC1A2, FAM228A, NUP214,
PTER, BRIP1, NPDC1, TULP4, CACNG4, PMFBP1, CNNM3, RUMY2, ZMAT5, NOP14, CHN2, MAP3K15, JAKMIP1, PTK7, SPTBN4, ARMCX4, IFT52, REST, RFX1, CAPZB, CENPN, PNLDC1, PRKCI, MAPK9, UQCR11,
VPS13D, PSTPIP1, H3C15, GAPVD1, ALDH1L1, ATP8A1, DCLK1, UBR7, CHRNB4, ANPEP, SYT7, TESC, DCBLD2, NAE1, NCOR2, IYD, LDOC1, GIGYF2, APOC2, PCDHGC5, EIF3H, RGS20, IGSF11, SIN3A, TOX3,
LANCL1, NRP1, ATP13A3, SUN2, NEK2, PPIL1, EIF1AY, CNKSR3, LRRC28, ERLEC1, MAK16, GXYLT1, AKAP7, MYPN, BTNL2, MRPL36, MICU3, ABL2, VASP, ARVCF, PAX2, NTRK1, RGS9, KIDINS220, RBM14,
VGLL4, AAMP, CPT1A, TCF7L1, ATG10, ARID1A, UVSSA, DUSP26, TLK1, MAN2B1, BARX1, KLF7, USF1, PGBD5, MYCBPAP, RAB3GAP2, MYO1E, RBMS3, HOXC5, MYH10, RHCG, CASK, SPEF2, MYH7B, TACC2,
FOXF1, MADD, TBC1D2, PSMB5, TTC28, PHF19, SPRY2, RTBDN, SPEN, RASSF3, COL27A1, ACTN4, RSAD1, WRNIP1, LEPR, MARVELD2, MAP7, EEF1A1, RASAL2, SERGEF, FIBCD1, MRPS18C, RORB, TRIML1, RUNX1T1,
NOA1, OTX1, GRIK5, BCOR, CLPTM1L, DAP, OPLAH, ERC1, PDE9A, GABBR1, COPS4, ZFHX4, TNFRSF21, PI4K2A, TNNT2, PEMT, LTBP3, BRSK2, GRHL3, PFDN5, TTYH3, IDE, EVC2, FAM13B, EPHB1,
BICC1, PPP1R3D, SLC25A48, SMIM15, MTG1, H2AC4, FAT4, EPC2, INKA1, FLT3, HMOX2, ANKS1A, CHRM2, ZFP42, BIRC6, LAGE3, RUNX3, PAX4, CILP2, DAND5, FBXL16, MTCL2, NBEAL1, SLC13A3, KIFC2,
METTL25, TBX15, LCE1C, PDE11A, CTAGE15, PPP1R12C, BBS9, MAP3K5, CRTC1, LRATD2, TCTA, ZDHHC23, MCAT, MYO1H, RAB14, NFKB1, TEX29, DTWD1, UNC5B, LRRC32, ZFP57, SPATC1, PHLPP1, MAP3K3, WSCD2,
ANKRD44, TDRKH, CDC25B, IPO5, ITGA9, MAGI2, KIF14, GLG1, RNF40, MYOM1, IMMT, HOXA11, OLFM1, HMCN1, ADNP, DNAH17, CLIC6, CELSR1, SFXN2, ECT2, CGN, PRDM6, CWF19L1, RASSF2, PTPRZ1,
SNX29, MAD1L1, RASGRP3, PROCA1, CARTPT, RRP7A, FBH1, RRN3P2, GRIN3A, CDH5, HOXA10, SLX4, SPATA17, TRPC6, NOX3, ZFAND4, RELB, PCDH11Y, HAVCR1, NPAS4, PPIF, BHLHE23, TBC1D30, RFC4, TMEM87B,
SPSB4, VWC2L, DYRK4, MRPL17, FOXB2, BCAN, SRF, NT5DC2, CARMIL1, MON2, GPR137, CELF5, SULT2B1, MAPKBP1, OAF, MAPK10, FLYWCH2, PRIM2, EPHA10, FLII, SOWAHA, BSN, MAPT, PKD2L1, ALOX5AP,
FGFR1, GPR83, PXDC1, HUNK, OSBPL10, AKIRIN1, KRT6B, ZCRB1, MYOCD, NAGPA, LNPEP, LAMTOR3, TTC38, RBFOX2, FGD1, CAMK1D, SPACA7, EPS8, ARHGAP22, C2CD2L, ATP5PF, UBAC2, SHISA6, USP54, RAP2A,
HOXA9, GPR75-ASB3, PDZK1P1, BASP1, CYB5R3, EIF4E2, PROKR2, COL4A3, MYH7, FGF1, EIF2AK4, SRCIN1, RALGAPB, MAGEB18, BTBD9, NUP210, KSR1, SORBS2, GPATCH1, BPTF, GNPNAT1, FEZF1, STARD8, RAB5A, STYX,
KLHL18, HIVEP1, CALCR, RER1, MRPS33, MTAP, CDH23, SLC3A1, ARMC7, BBS1, SEC14L3, BIK, GMIP, SYNJ2, LONRF1, NEDD4, LIAS, ZDHHC18, CD300A, PLK5, DEUP1, RANBP2, SSBP3, RNASE13, DIMT1,
CEP250, VTCN1, FAM78A, TBL1XR1, POM121B, WFIKKN2, GBF1, LRRC1, FGD6, GNG4, SPOCK1, CCDC78, AIF1L, ERRFI1, MACF1, VAPB, STT3A, FBXO24, FOXJ3, CENPF, BRPF1, SPRED3, CMKLR1, KNTC1, GPAA1,
ADARB2, RASGRF1, FAM227B, MUC5B, ATP5IF1, TRAPPC4, UNC5A, ULBP2, PFKM, CSNK1E, NIPAL2, CNOT6, ZCCHC3, CTAGE9, PLEKHG2, TMC2, ABHD14B, ITIH4, HIGD2B, CDKN2C, CDKL4, TBC1D32, ANP32CP, SYTL3, AMOT,
GNA15, AHR, KIFC3, RPP40, MAP10, KRT7, KIAA1217, HPN, PTPDC1, TRIP4, IL22RA1, BAG4, DDX19B, RCBTB2, KLF3, MRPL40, IFNGR2, LAMP2, MYO3B, MCM10, QDPR, C1QL1, SRRM4, PLCH2, GOT1L1,
CADM3, ADCK2, NAA60, MLIP, FGF8, ELFN1, CLDN5, DNAJC27, MICAL2, VMA21, SLC36A4, SLC1A5, FAM53B, TLR6, KRT6C, PRRT3, RSPRY1, LMX1A, MRPS10, SHROOM4, CDIP1, ARHGEF10, ALS2, TRMT10C, H2AC8,
UGCG, NUP155, RBM34, SLC12A2, NNMT, FAM135B, DYRK3, ITSN1, WDFY1, RARA, MOSPD3, AVEN, HNF1B, KANK1, PRKCA, B3GNT5, DDHD1, FANCD2, MAP2K5, EVC, PDK1, KCNH1, SLC25A51, CHD8, CNOT11,
GPM6A, AIG1, STX12, SPAG1, PLXND1, ST7, GAB1, NOS1, PHACTR1, SLIT3, PMM2, UBXN4, REPS1, OSCP1, MOG, OMA1, CCDC148, TRIP11, PARD3, TLDC2, DCAF13, CAST, GCC1, MIEF1, PSD,
ARSJ, RRP7BP, C1QTNF3, PARP11, TIMCC, GTSE1, PKP2, MUC4, NDRG4, NECAB1, SLAIN2, WWOX, SLIT1, CACNB2, LRRC4B, GBA2, GNAI1, LUC7L3, TUBB4B, FRMD4B, ITGB5, RMND5A, EHD1, MISP, VCPKMT,
LHFPL6, MYO5B, RIMS2, TXNDC11, CTDSPL, PROX1, AASS, PGS1, RACGAP1, PELP1, DNAH1, FBXO41, TAB1, HIPK1, PPP2CB, NIPAL4, SLC44A5, TACR1, ZC3H12A, LRRC49, BPIFB4, HTRA3, PANK3, RRP9, GGPS1,
SNX2, MET, TMEM14EP, TDRD9, PRPF40A, ILDR1, FBXO10, MYO1A, MAPK8IP3, TSPAN12, ITPR2, NKX1-2, TSPAN5, CMC2, DCN, GALC, PDRG1, RGS12, TRIL, LCE1B, FGGY, TSPEAR, KRTAP5-10, MAP3K13, ADRA1D,
PCDHB10, MYLK4, HAGHL, PLVAP, SLC39A11, MYO1B, COL13A1, ZSCAN20, ANKLE1, NVL, ABCG5, LDLR, DNAJC25, N4BP2, TSPAN7, TIMM23B, PLS1, TMEM231, PDE4B, TGFBR2, TDRP, ANKRD54, KIRREL2, CMYA5, XPNPEP2,
SLC9A7, VAX2, XPO1, PIGP, PDZD8, XRCC4, ARID4B, CREG1, ESRRG, TRPM8, ASCC1, DLK2, DEF6, ABCC4, SIAH1, ULK2, CYTH4, CCNJ, KCNJ6, EML5, IGDCC3, DOCK8, RXRA, ME2, EPHA6,
CHIC2, ZBTB7C, RNF215, CYP11B2, CCDC15, GAS2L1, CD4, MDGA1, ELMO2, NSL1, STAC2, NEDD9, DLG1, CABIN1, TREM1, TMEM151A, DVL2, HSD17B2, CENPW, EYA4, PELO, RASD2, ACYP2, IFT54, PSEN1,
POMP, PRG4, GPR45, CALN1, HES3, KIF21A, TTC3, RNPEP, SFT2D2, RASGRF2, RUMY1, NT5C2, PRDM1, PTHLH, DIP2A, TLX1, NELFA, KDM4C, EIF1AX, MLLT10, MEGF6, TSPAN9, MXRA7, CAPN11, SIPA1L2,
LGR6, FLRT1, SLC16A6, TRA2A, RICTOR, ATXN7, SLC9A8, ZPR1, TSG101, STRN3, RAB37, MLST8, CPNE5, RIMS1, GATA4, SZT2, SHB, NCOA3, SEMA3A, FBXL17, VCL, SLC24A2, BMP8A, SHOC2, POLK,
GRSF1, RYR2, MRPS35, STK39, PSMB11, DSG2, CALB1, KLHL23, MAP1LC3B, KREMEN2, ACSF3, TUBGCP3, DTD1, EGLN1, MSMO1, TRIB3, SPAG6, PARD3B, SYNPO, ISM1, MBTPS1, KCTD1, RPL3, CDH22, MYH6,
CDC42SE1, TATDN3, CBY2, TSLIG3B, ARSG, ZFR2, GDPD3, SLC35G1, FBXL2, IST1, MPPED1, EIF4G1, ARRDC5, LOXL1, NTRK2, DNAJC8, CXCL12, CERS4, DCP2, GLI2, E2F4, SULT4A1, PDYN, RGP1, SCAP,
PLRG1, SNX29P2, VPS37C, TBC1D25, RPL23A, PDIA3, FAM53A, NDUFAF6, FGF20, CDH2, CHDH, ST6GALNAC2, CACNA1A, ANKFY1, WDR48, PCSK5, ZDHHC6, FSTL4, PCDH11X, LETM2, MMP17, GMPPA, LINGO1, LGI1, SLC22A4,
ZDHHC19, GRM4, SETD5, DGKI, MARVELD3, ABAT, PAXIP1, TPTEP2-CSNK1E, PAWR, SHH, ADORA2B, FKBP1A, IL12RB1, EAF2, GOT2, SERINC5, KIF27, PBX4, WNT3A, LMTK2, MSC, RNF41, SLC4A8, FBXW11, EFCAB5,
EIF2B5, LAPTM5, PYURF, KCNK1, PTPRE, CALD1, MSI1, PNKD, SAPCD2, TNRC6C, PPP1R35, IGSF9B, TSNAX, CASR, AFTPH, HS3ST3B1, MIA2, E2F7, TRIM44, TBX1, UNC50, TRIAP1, SLC38A5, ASB3, GADL1,
MIPEP, DUSP16, ARSB, FBXO3, FKBP1C, FAS, SLC25A27, MOSMO, SEC14L2, RUVBL1, CCDC88B, SLITRK5, YARS2, KCNH2, KDM4B, NFIL3, TAF11, SNRK, PRLR, ERLIN2, EEIG1, LPIN2, ARID1B, CTPS2, SYT10,
ADRA1B, VAC14, PHLDB2, CDC42, RFNG, PDHA1, ZFAND5, ANP32B, PPIB, FCRL6, IAH1, ZBTB38, PLEKHM3, DIABLO, TBX2, NOD2, DAB2IP, GPNMB, KRT6A, CLPS, CCDC30, NTN1, LY6G6D, CNOT4, HNRNPCL2,
CLVS1, PPP6R2, DENND2A, SERAC1, WWTR1, SRRM1, ARHGEF12, LENG8, LRRC3, ROS1, SARNP, MKX, SUZ12, TFAP2A, NECAB3, TEKT5, SLC13A1, INA, ATOH8, KCTD3, KCNJ10, PHLPP2, SIK3, TMED1, TPM1,
FUZ, SLC67A1, FBXO34, PACSIN1, PIP5K1B, TOX2, CBLN1, PLCZ1, MOB4, MORF4L2, PDE8B, A1CF, HNRNPA1, VPS39, GRK4, NRG2, DNAH10, SMAD6, ANXA3, TNIK, CNTROB, EXOC4, RAB30, SPC25, PCDHB9,
IL4I1, SMYD2, SCUBE1, SNX19, RNF145, EBF4, CYB561, ARL1, ABT1, PRKAR1A, SNW1, ANP32A, UAP1, SLC38A8, HNRNPCL1, RBM26, GTF3A, FBXL15, UBE2G1, PTPN3, ZFHX3, MS4A1, NSD3, EDIL3, LRRC10,
GTF2E2, LRRC23, GRIK2, DSCAML1, TRAM2, RPS21, UPP1, SLC41A2, MLLT11, CLIC4, CDK16, FAM117B, CDC50B, ERO1A, KCNJ4, RRP36, PHLDA3, TOB1, ZBTB43, CENPA, DDX55, RRN3, RNF24, LMBR1L, SLC27A2,
POLE2, CCDC177, CCT8, NABP2, MCTP1, CKM, PRKAA2, RBM14-RBM4, FAM110A, COL23A1, MAN1C1, POPDC3, FREM3, BNC2, TMEM235, LIF, ASGR1, AGMO, PDP1, KRT75, ELAVL3, MARCKS, DNAAF1, LDB3, HOXA7,
AASDHPPT, FAM43A, TMCO4, PCGF5, PATL1, MYO3A, DGKZ, DAG1, LCP2, PHEX, WNT7B, TMEM163, MED25, VSTM5, DYNLRB2, ZFP91, TRPC7, ENTREP2, KBTBD11, S1PR2, TPK1, ATRN, CIAO3, PKN1, GPS1,
ARAF, COL6A6, MAPK15, ASB7, PRCC, CHST7, HSPG2, TNS1, B3GLCT, GPR18, CACNA1B, GABPA, ABCB8, ULBP3, ZFTRAF1, NLK, SPEF1, CYP7B1, HEXA, SH3D19, MAP3K6, SYNGAP1, USB1, RASL11A, CENPB,
SEC22B, CDK13, MBNL3, KREMEN1, GAB3, LACC1, KRTAP5-2, TMEM186, FAM120C, FBLN7, ARHGAP30, NDUFV3, ANKZF1, MATN2, NELL2, KRT33A, SRSF9, ANO7, BEGAIN, SOCS7, LCP1, GPSM1, PUM2, FRMD5, MRPL16,
BMP8B, CCR7, RBP7, KCNG3, CLK1, EXOC8, DDN, CD2AP, SEC61A2, MSRA, DCUN1D5, ARF4, ATP7B, RNF169, IQSEC1, SMAD1, ATP11A, SRPX, SLC11A2, ARHGAP26, KLHL20, SLC14A1, MORN1, TOP3B, TMEM232,
PHF10, YWHAB, GP9, GPA33, THUMPD1, KAT6B, MCU, IQSEC3, DPAGT1, NIM1K, TOM1L1, DMXL2, MAP7D1, ELOVL2, VWA7, CCDC88A, PPP1R12B, HMGB2, MIEF2, TBC1D22A, DSPP, CUX2, TLN2, GNB1L, VIPR1,
ZFPM1, BNIP2, RAD54B, TSGA13, HIRA, MTCH1, TPPP, CNMD, G0S2, WDR47, GLT6D1, AGFG1, GAL, SLC1A3, CACNA2D4, CREB3L1, ZMYND19, DRD2, ABCC10, PAX9, DISP3, ITGA4, SPECC1, DLK1, PIGS,
NDUFS6, STAT3, SMARCD3, EBF3, ANO10, RTP1, MICAL3, NIPSNAP1, CHAF1A, SETDB1, MAGEE1, IQUB, MAPK3, HSDL1, ASF1A, ADCY5, NARS2, EPCAM, SNAP23, PWP2, MANSC4, AGFG2, SH2B2, LCE1E, SLC25A1,
RIN3, METTL15, BRD7, TOX, KCNV1, SCN1B, CNGA3, PALM2AKAP2, PITPNM3, PDZRN4, NFATC2, KBTBD3, RNF144B, DOK1, USP2, TATDN1, MAP3K11, TAF1A, PTPRM, BHLHE41, PPP1R3B, TBK1, STARD6, IL20, RNF222,
TEAD3, PRDM16, RPGRIP1, SLC39A10, HOMER3, KDM5B, HTR1D, NUDC, IL17RB, FAM114A1, KLF13, SLC39A7, TAF1, IGSF21, NRXN2, METAP1D, AFG1L, BCAS3, RPTN, PPM1L, DLG5, CASC3, CPB2, RCSD1, COLEC12,
PSEN2, TMEM50A, SLC22A3, VIT, SYT17, UPK3BL1, ZNF319, APPL2, GABBR2, GLO1, RAB11FIP5, B3GNT9, H3C13, ABHD17B, GLT1D1, IRX5, UQCC5, CTAGE1, XK, THBS1, FKBP9, TMEM117, ASCC2, LOXL3, KIF13A,
MSRB3, FKBP5, NME1, IGFBP4, PIP4P1, ACTL10, HIF3A, MIER1, TNPO3, LHFPL3, HMGXB3, ADCY3, BAIAP2L2, KIF21B, SESTD1, SLC4A11, RTN4RL2, SHROOM2, TTC27, CCL28, FZD3, UBE2V2, TMEM47, TRAPPC9, CNPY4,
DBX2, STAMBPL1, FAM217B, FBXO40, ATP5PO, ENTREP1, TLE2, CYTL1, JAZF1, ARHGAP15, CHST5, TIPE3, ADSS2, TNFAIP2, CHD1, GNAZ, GATA2, DNAJA2, PDZK1, GNAI2, BPIFB2, PIK3C2B, RAD51B, CD46, WDPCP,
APBA1, DOCK9, PTGS1, PIK3C2G, SMOX, VSTM2A, KCNIP4, TBC1D2B, CITED1, IDH2, PRKAB2, SLC25A32, CELSR3, SS18, EIPR1, TRPC5, STX5, INF2, GRM7, PHKA1, SELENOO, LGR4, ABHD14A, PDE4DIP, CDC42EP1,
SRRM3, HEATR1, SLC35D1, MAP6D1, P2RX3, UBE2W, RUMY3, CTAGE6, SLC41A1, TXLNG, CD22, KRT73, TYW3, GIMAP1, DNAJC25-GNG10, RHOU, CAPN13, AP4S1, RIF1, CLEC10A, HHAT, ADAMTS7, ASB11, TMEM14B, MYO10,
FGD2, SLC25A31, CRB2, LYST, STRC, SRP14, LSM14B, PDCD7, SLC38A12, TBX18, CCM2L, CDK10, SSRP1, MEGF11, SVOPL, SOX5, HSD17B8, BACH2, VPS37D, MEF2B, SUN5, NDUFAF2, DCLRE1C, LHX8, IFT38,
DOCK7, PCBP4, IMP3, TAFA4, DNM1, SURF6, SYNDIG1L, CDK14, USP28, CHN1, PIK3R2, FAM131C, SASH1, NETO2, PPIP5K2, FRAS1, ABHD2, TRIM14, FFAR4, LRGUK, PPARD, HOXC6, SYNPR, THOP1, DDRGK1,
CARD10, TMPRSS4, GNS, GET3, RHOA, SLC35E4, PALS1, GPER1, WWC2, RIPOR3, CACNB1, ANKS6, CERS6, SH3RF1, RASAL3, CCM2, ZZEF1, CIBAR2, PUS10, CRHR1, NCS1, CEP192, PHF23, ADAMTS9, TMUB2,
MEMO1, RPS25, C6, TMPRSS13, CBX5, MRO, FRMD3, SYNJ1, NRTN, PAH, INPP5F, CLIP4, FOXR1, BAD, EYA2, MVB12B, TMPRSS11F, MAGEE2, SPRED1, SUV39H2, MED12, FADS2, EPS8L3, CYP46A1, KCNB1,
RANBP10, TAF6, DNAJC1, PTK2B, GIN1, CDC42BPA, ALOXE3, ITPRID1, UNC13C, MGAT5, ALPK1, HSPB8, OTULINL, SNTB2, CEBPD, ACSS1, FNBP4, FRZB, MROH7, STK32C, CABP2, KIF19, CDKN2D, SCHIP1, NKX2-4,
SHROOM3, ANKRD63, PALLD, PANX2, SLC7A9, ADAM22, PITX1, RHOQ, FIGNL2, HERC6, LZTR1, PRICKLE1, LRRC47, SUV39H1, FGF6, OTUD3, GCAT, IGF2BP3, ATG2A, HES7, NODAL, SKIC2, SCML4, NOD1, WSCD1,
MYRFL, UBTD1, SLC25A52, TERF2, CACNA2D2, RYR3, SACS, KMT2B, ALG11, SLC35F2, RHOH, RAMP2, CCR6, GALNT7, C2CD5, LHX4, EHBP1, KATNA1, GATC, PLSCR1, EPHA3, H3C14, SEMA5A, HTR7, LMCD1,
TMEFF2, CACNA1E, HOMER1, NAA35, VPS26C, POGK, RAB34, DNM2, CTAGE8, HAND2, CATSPER2, NRF1, NUP58, ASNS, FOXJ2, GIMAP5, MINPP1, ADRM1, LMX1B, SKAP1, STN1, ATP9A, FYB1, ARPP21, NRP2,
PSME3IP1, PDZD9, NT5C1A, PCM1, INHBB, CSNK1D, CDKL2, KCNN4, PPHLN1, TLCD3A, PCDH10, HNRNPC, OXTR, UPB1, GPRC5D, AGPAT4, ADCY2, VGLL2, KIF1A, IRF2, THOC5, ADAD2, SLAIN1, ACSL5, CACNA1H,
NOL6, ATG9B, LZTS1, TTLL1, MYO1G, CST3, TXNDC9, SPDYA, PHF21B, PTPN14, EIF5B, ADAMTS20, GPATCH2, ITGA7, HECTD1, HNRNPCL4, GBX2, MRPL15, MGST1, CNTN1, KPNA4, CNN3, PRND, PMP22, JPH3,
SHC2, KLHL8, HNRNPA1L2, FOXN4, SORCS1, TAF1L, WDFY2, CSRNP1, ISX, QRFP, ACTN2, GRID2IP, SYBU, PRKAR1B, MAST3, CEP128, MED27, ING4, RFX2, PAQR4, PEX11B, RBM20, DVL3, SPATS2L, PDIK1L,
SLC6A2, SH3GL2, RAB3IL1, CNIH4, CYP1B1, SOBP, DMRTA2, MPC2, SIAH2, NXPH1, EFCC1, SNX30, ACER1, ITGA1, REEP2, CBX8, TNFRSF1A, ADRB3, MAL2, INVS, CCSER2, MTMR3, ST8SIA6, SH3GL1, NEK11,
ELK3, MANF, ESYT3, PARP3, ANO1, DNAJC3, LSS, ALDH4A1, FAM107B, RASGEF1A, UBXN7, MPP2, CHST6, SATB2, TCF3, GARNL3, DYNC2I2, CAPN10, NHSL2, USP31, NOP16, CTAGE4, KCNC1, MCM9, MRTFB,
IKBKB, SLC6A9, SPPL2C, NPHS1, UBA52, DACH2, ATG9A, COA5, FAM174A, LAPTM4B, ARHGEF1, SPEG, USP16, TMEM14C, BUD13, AMPH, ZC3H7B, FOXP2, SGPP1, SENP6, FZD6, CBX4, TTC29, TSPAN15, OXSR1,
PIGQ, ARFGEF2, LINGO2, ETV6, MS4A15, TLK2, DAPK2, R3HDML, GSR, ANO6, CYP11B1, DNAH9, KCNIP1, INSL3, FBXO21, SPATS1, SEPSECS, C2CD2, ERGIC3, ZBTB16, HRNR, H1-0, TGFBI, SALL1, POC1A,
CORO7, RNFT2, CD24, HNRNPD, PTPRO, MFHAS1, EVPL, MATN3, ADAMTS17, NPTX2, KIF26B, MAPRE2, HHIPL2, MAP1LC3B2, VEZT, ISL1, NSFL1C, CLDN10, NHSL1, EIF2AK1, CCDC157, DHRS13, ZCCHC14, NTF3, PRKDC,
ACAD11, HELQ, MATK, RCOR3, CCNF, POM121C, RUMY4, ANKRD34C, MED17, TPCN2, GUCY2F, SLA2, VAMP3, CEP104, DNAJA3, SLC6A19, DDOST, GTF2I, SEMA4D, COG1, MAP3K9, GRHL2, NF2, WWP2, HIBCH,
GSG1L, DACH1, KCNK4, KRTAP5-7, CNOT6L, TIMP3, DMRTB1, ABHD5, RPL9, PEBP4, RFC2, KRT35, KHDRBS3, FRMPD3, TIMM23, HABP2, PTPRJ, CPED1, MAB21L2, SH3PXD2B, ABCB5, PARD6B, MMS19, POLR2B, FEM1A,
ST6GALNAC5, STXBP2, VEPH1, UHRF1, SESN1, STRCP1, MCM6, FBXO11, VTA1, PDE1B, RGS3, WDR59, SHISA3, RCOR2, TTC7B, ZMYND11, CAV2, SUGCT, KBTBD12, B3GALNT1, EEF1A1P5, ASB6, KIF18A, AGAP1, NFASC,
RBFOX1, RBM17, CCDC85C, ENO2, SPRTN, FLI1, TRAP1, DGKG, SPTLC3, ERBB4, SLC8A1, STX3, HEPHL1, FAM135A, NXF1

Study: PMC8528285
